GO term: immunoglobulin complex, circulating
Species: Xenopus tropicalis
Database: Gene Ontology annotations
Description: An immunoglobulin complex that is secreted into extracellular space and found in mucosal areas or other tissues or circulating in the blood or lymph. In its canonical form, a circulating immunoglobulin complex is composed of two identical heavy chains and two identical light chains, held together by disulfide bonds. Some forms of are polymers of the basic structure and contain additional components such as J-chain and the secretory component.
Identifier: GO:0042571
Synonyms: antibody
Parent terms: is a immunoglobulin complex; is a extracellular protein-containing complex
Aspect: cellular component
Evidence codes: IBA biological aspect of ancestor

Genes annotated directly (2):
- LOC100135349: part of, IBA
- XB5734592 (uncharacterized XB5734592): part of, IBA
